RPS6KA5 (Homo sapiens): relations recorded in MSigDB transcription factor motif sets

RPS6KA5 has its expression controlled by E2F1; E2F4; ESRRA; FOXF2; GTF2A1; GTF2A2; MAX; MAZ; MYC; NF1; NR1H4; RB1; RFX1; RXRB; TFDP1; TFDP2; ZIC2.